Relations of Homo sapiens MIR18A in curated interaction databases, through Pathway Commons

MIR18A interacts with AIMP2 (BioGRID) [PMID 28431233]; APOBEC3B (BioGRID) [PMID 28431233]; ATF1 (BioGRID) [PMID 28431233]; C1QBP (BioGRID) [PMID 28431233]; CPSF1 (BioGRID) [PMID 28431233]; CRTAP (BioGRID) [PMID 28431233]; DARS1 (BioGRID) [PMID 28431233]; DDX1 (BioGRID) [PMID 28431233]; DDX21 (BioGRID) [PMID 28431233]; DDX3X (BioGRID) [PMID 28431233]; DHX36 (BioGRID) [PMID 28431233]; DHX37 (BioGRID) [PMID 28431233]; EIF2AK2 (BioGRID) [PMID 28431233]; EPRS1 (BioGRID) [PMID 28431233]; FAM98A (BioGRID) [PMID 28431233]; FUS (BioGRID) [PMID 28431233]; G3BP2 (BioGRID) [PMID 28431233]; HNRNPA0 (BioGRID) [PMID 28431233]; HNRNPA1 (BioGRID) [PMID 28431233]; HNRNPA2B1 (BioGRID) [PMID 28431233]; HNRNPA3 (BioGRID) [PMID 28431233]; HNRNPF (BioGRID) [PMID 28431233]; HNRNPH1 (BioGRID) [PMID 28431233]; HNRNPH3 (BioGRID) [PMID 28431233]; HNRNPK (BioGRID) [PMID 28431233].
MIR18A interacts with HNRNPL (BioGRID) [PMID 28431233]; HNRNPM (BioGRID) [PMID 28431233]; HNRNPR (BioGRID) [PMID 28431233]; IARS1 (BioGRID) [PMID 28431233]; IGF2BP1 (BioGRID) [PMID 28431233]; IGF2BP2 (BioGRID) [PMID 28431233]; IGF2BP3 (BioGRID) [PMID 28431233]; KNOP1 (BioGRID) [PMID 28431233]; LARP7 (BioGRID) [PMID 28431233]; LARS1 (BioGRID) [PMID 28431233]; LIN28A (BioGRID) [PMID 28431233]; LRPPRC (BioGRID) [PMID 28431233]; MARS1 (BioGRID) [PMID 28431233]; MATR3 (BioGRID) [PMID 28431233]; MSI1 (BioGRID) [PMID 28431233]; MSI2 (BioGRID) [PMID 28431233]; NOL6 (BioGRID) [PMID 28431233]; NONO (BioGRID) [PMID 28431233]; NUDT21 (BioGRID) [PMID 28431233]; NUFIP2 (BioGRID) [PMID 28431233]; PDCD11 (BioGRID) [PMID 28431233]; PLOD1 (BioGRID) [PMID 28431233]; PTBP1 (BioGRID) [PMID 28431233]; PTBP3 (BioGRID) [PMID 28431233]; PUF60 (BioGRID) [PMID 28431233].
MIR18A interacts with QARS1 (BioGRID) [PMID 28431233]; RARS1 (BioGRID) [PMID 28431233]; RBFOX2 (BioGRID) [PMID 28431233]; RBM14 (BioGRID) [PMID 28431233]; RBM14-RBM4 (BioGRID) [PMID 28431233]; RTCA (BioGRID) [PMID 28431233]; RTCB (BioGRID) [PMID 28431233]; SART3 (BioGRID) [PMID 28431233]; SF3A1 (BioGRID) [PMID 28431233]; SF3B1 (BioGRID) [PMID 28431233]; SF3B2 (BioGRID) [PMID 28431233]; SF3B3 (BioGRID) [PMID 28431233]; SFPQ (BioGRID) [PMID 28431233]; SYMPK (BioGRID) [PMID 28431233]; SYNCRIP (BioGRID) [PMID 28431233]; TAF15 (BioGRID) [PMID 28431233]; TRA2A (BioGRID) [PMID 28431233]; TRA2B (BioGRID) [PMID 28431233]; U2SURP (BioGRID) [PMID 28431233]; UPF1 (BioGRID) [PMID 28431233]; UTP20 (BioGRID) [PMID 28431233]; YBX1 (BioGRID) [PMID 28431233]; YBX3 (BioGRID) [PMID 28431233]; ZFR (BioGRID) [PMID 28431233].